Organism: Homo sapiens
Source: miEAA, NPInter mature

microRNAs (16):
hsa-miR-497-3p, hsa-miR-2053, hsa-miR-4318, hsa-miR-593-3p, hsa-miR-4260, hsa-miR-892a, hsa-miR-493-3p, hsa-miR-3121-3p, hsa-miR-579-3p, hsa-miR-185-3p, hsa-miR-548c-3p, hsa-miR-4279, hsa-miR-331-3p, hsa-miR-548x-3p, hsa-miR-452-3p, hsa-miR-548d-3p

microRNA set: GNA11
